Transcription factor: ZNF3 (zinc finger protein 3)
Species: Homo sapiens
Database: ChEA3 tissue library, endocrine glands
Content: genes co-expressed with the factor in samples of this tissue

Co-expressed genes (300):
C5orf63, ZNF280B, SLC24A2, H4C7, RP3-357I16.1, KRTAP2-5P, RP11-1299A16.1, RP11-248E9.4, TRAPPC2P5, PIGPP2, RP11-341A22.1, TOMM22P1, RP3-437C15.2, MRPL32P1, RP11-134N8.2, RP4-562D20.2, RP11-552E4.4, KRTAP19-4, OR4C50P, RP11-158L12.2, AC151960.1, CFTRP3, CH507-236L23.4, CTD-2206N4.1, CTD-2309H9.4,
OFD1P18Y, RP11-593P24.4, RP11-5C23.4, RP11-657G5.2, CYCSP30, APOOP3, OR5BE1P, FGFR3P1, OR10AG1, RP11-174C7.1, RP11-568A7.1, SRGNP1, RP3-455E7.1, FTLP18, OR51A3P, ELK1P1, AC005609.2, DEFB108D, OR5AC2, PAXBP1P1, PGAM1P13, RCC2P2, RP1-300I2.3, RP11-167H9.1, RP11-350G8.4,
RP11-402G3.6, RP11-402P6.6, RP11-432M8.14, RP13-34L8.7, RP13-359K18.1, SLC2A13P1, CHEK2P5, RP1-69E11.3, RP11-373F14.1, RBMY2UP, RP1-37N7.6, SNRPCP18, RPP40P2, DEFB107A, MTND6P25, RP11-529A4.5, RP11-360K13.2, RP11-696N14.3, RP11-74M13.6, RP1-90J4.2, RP1-73A14.2, POU5F1P7, OR4A15, RP3-491M17.1, RP11-432M8.2,
AC009161.1, AGPAT5P1, ARL5AP1, RP11-94P11.3, CTD-2011G17.1, RP1-90J20.14, AF003529.2, RP11-432M8.6, TRAV15, GU182343.1, AC004866.1, RBM22P7, RP11-19N8.6, RP11-346K17.3, TUBB4BP1, AC008984.5, CTC-461H2.3, DEFA11P, FABP12P1, IGHVII-65-1, KRTAP9-3, PTP4A1P5, RBMY1A3P, RP11-499P1.1, RP11-587P21.1,
RP11-5K16.3, RP11-670N15.2, RP11-672A2.7, RP11-864G5.8, RP13-324D24.1, SEPTIN14P17, SLC2AXP1, TUBBP11, XXBAC-BPG13B8.11, RP11-616M22.9, CTC-788C1.2, YPEL5P3, RP11-21I4.4, AP1B1P2, COX6CP4, CU104787.1, RP11-508N22.11, RP11-805L22.1, DRAXINP1, RP11-303G3.10, RP11-286H14.2, RP11-280K24.6, AC009491.1, AC107399.1, RP11-119F7.6,
RP11-275N1.3, RP6-166C19.22, RP1-81D8.5, OR4S1, ZDHHC20P2, RP11-460E7.9, RP11-80N2.2, AC027124.3, AC062016.1, AL591704.7, AP000351.1, RBMY2OP, RP11-265D19.8, RP11-321E2.12, RP11-450H5.4, WI2-88277B6.1, RP11-131J4.12, RP11-810F22.1, RP11-484M3.5, RP11-1277H1.3, RP4-753D5.3, MTCO2P6, HMGN2P26, IGKV2D-38, AC006133.7,
CTD-2017D15.1, MRPS5P4, RP11-12K11.1, RP11-132E11.4, AC018865.11, OR2B3, RARRES2P7, RP11-856M7.7, TRAV7, AC007274.2, AC008746.9, AC009237.13, AC009494.3, AC013269.5, AC018892.8, AC097499.2, AL591704.9, CDY12P, CDY13P, CDY14P, CDY23P, CHEK2P4, CUX2P1, DEFB117, FAM8A5P,
GS1-115M3.4, H2ACP1, HNRNPDP2, MTND3P24, MTND5P34, MTND6P10, OR10T2, OR52E2, RP11-213L8.1, RP11-25L5.2, RP11-421H10.2, RP11-428G5.6, RP11-434J24.3, RP11-450H5.3, RP11-485B17.3, RP11-512G4.1, RP11-529A4.10, RP11-776A13.4, RP11-993B23.1, RPL7AP13, RPS28P1, WI2-2221J1.1, OR4X1, RP5-945F2.1, RP11-108M12.2,
ABC12-47043100G14.2, ABC8-43014700C16.1, ABHD17AP7, AC005042.1, AC005626.3, AC005794.1, AC006070.12, AC006133.3, AC006160.8, AC006328.1, AC006335.10, AC006335.6, AC006366.3, AC006390.4, AC006445.1, AC006499.9, AC006989.2, AC007115.3, AC007322.1, AC007322.5, AC007322.7, AC007742.3, AC007967.2, AC007967.4, AC008622.1,
AC008641.1, AC008834.2, AC009121.1, LINC03052, AC009491.2, AC009892.2, AC009947.2, AC009963.4, AC009969.1, AC010086.5, AC010141.6, AC010141.8, AC010154.2, AC010492.4, AC010518.2, AC010518.3, AC011380.1, AC012005.2, AC012306.2, AC012363.1, AC015818.6, AC016734.1, AC017019.1, AC018902.1, AC022210.1,
AC026449.1, AC055866.1, AC063956.1, AC063956.2, AC069499.1, AC073130.2, AC078974.2, AC087499.8, AC087651.1, AC087651.2, AC091304.1, AC092601.1, AC092628.3, AC097463.2, AC098784.1, AC103563.6, AC104581.1, AC105009.1, AC114755.2, AC126407.1, AC127391.3, AC133104.2, AC137675.1, AF196972.10, AF228730.5,
AF254982.2, AL049872.1, AL133475.1, AL135842.1, AL138751.1, AL158839.1, AL162426.1, AL353997.11, AL356135.1, AL645922.1, AP000457.2, AP000567.27, AP001506.1, AP001888.1, AP006294.2, BPY2, BPY2B, BPY2C, BPY2DP, BTG4P1, BX682235.1, CCND3P2, CDRT15P2, CDY10P, CDY15P
